Organism: Macaca mulatta
Source: Gene Ontology annotations
Aspect: biological process
Evidence codes: IBA biological aspect of ancestor; IEA electronic annotation

Genes annotated directly (2):
- LRP1 (LDL receptor related protein 1): involved in, IBA; IEA
- CD36 (CD36 molecule): involved in, IBA; IEA

Genes annotated directly: involved in, IEA (5):
IDE, LDLR, LRP4, MME, TREM2

GO term: amyloid-beta clearance by cellular catabolic process
The process in which amyloid-beta is removed from extracellular brain regions by cell surface receptor-mediated endocytosis, followed by intracellular degradation.
Identifier: GO:0150094
Parent terms: is a catabolic process; is a amyloid-beta metabolic process; is a amyloid-beta clearance
